Set: GOBP_AXO_DENDRITIC_PROTEIN_TRANSPORT
Species: Mus musculus
Database: MSigDB 2026.2.Mm, GO biological process
Description: axo-dendritic protein transport
Exact source: GO:0099640

Members (15):
Neto1, Hspb1, Bloc1s6, Kif5b, Dtnbp1, Mecp2, Cttn, Kif3a, Kif5a, Map1a, Mapk8ip3, Kif5c, Dlg2, Rab27b, Myo5a
